Organism: Homo sapiens
Source: CellMarker 2.0
Tissue: Airway
Condition: normal

Marker genes (2):
- CD1C (CD1c molecule): experiment (PMID 33765436)
- FCER1A (Fc epsilon receptor Ia): experiment (PMID 33765436)

Cell type: Dendritic cell, Airway
Cell Ontology: CL:0000451
Papers: Longitudinal profiling of respiratory and systemic immune responses reveals myeloid cell-driven lung inflammation in severe COVID-19. Immunity 2021 (PMID 33765436)
